# ZNF502 (zinc finger protein 502)

Organism: Homo sapiens
Source: ChEA3 tissue library, other lower GI
Content: genes co-expressed with the factor in samples of this tissue

Co-expressed genes (300):
ING3 ZBTB6 TAS2R20 OTUD6B TIGD7 RBM45 BBS10 FGFR1OP2 RANBP6 FAM114A2 ZNF25 POLI AC008914.1 RP3-468K18.6 ETAA1 DCUN1D4 FAM76B ZNF184 ZNF326 BCLAF1 MTX3 CCNJ DDX6 MBLAC2 CTC-493P15.2
ZNF92 TUBE1 ELOCP19 CTD-2623N2.3 BIRC2 STAM2 RP3-382I10.7 EPM2AIP1 SIRT1 EFCAB7 BAG4 ZDHHC17 ALG6 VN1R83P NUFIP2 NFYB TRUB1 ELMOD2 UFM1 PMS1 TRNT1 TRMT13 ZFP69 RNF146 SLC25A36
ZNF354C RCHY1 ZBTB33 ERGIC2 TRIM60P18 RP4-800G7.3 CCNT2 RIOK2 TEX30 NXT2 TTC14 RLIG1 ZNF572 RP13-210D15.8 SNRNP48 ZFP1 IPO7 GNPDA2 CHIC1 RP11-488L18.4 ZMYM5 AC008746.5 ZNF770 CGGBP1 AC069282.6
CALM2P2 SPCS3 SOCS4 CATSPERE RP11-110I1.5 MANEA SFPQ ZNF721 RP11-526D8.11 ZNF24 IMPACT MSANTD2 CTD-2561J22.2 PRPF40A RP11-724O16.1 LRRC70 BMI1 ERI1 AACSP1 BIVM B3GALNT1 OSTCP1 GTF2H2C_2 MYSM1 SPDYA
CBFB HSDL1 ZNF624 LYSMD3 ERVFRD-3 DCAF17 LRRC39 ZNF300 SGPP1 ZNF449 DNAAF2 CDC42 PURB CHORDC1 SMIM13 CARNMT1 TAF5 CBR4 NEDD1 ARPP19 SMC6 BTBD10 RBM26 RP11-603J24.9 PDIK1L
YOD1 ANKRD13C PDE6C MCTS2 ZRANB2 SRSF10 CLK1 ATG4C OCLM ZFP2 FAM199X GOLT1B TRAPPC6B ZBTB26 RNF139 KLHDC1 EMC2 TMEM167A VAMP4 ZHX1 ARL6 GABPA POT1 FMR1 SYNCRIP
FOXD4L5 APPBP2 BCAS2 FAR1 RP11-397J20.1 TTC32 SAR1A RMP64 FASTKD3 CTD-2062F14.2 SLC68A2P SUV39H2 CLHC1 NAA16 PRPF39 PAN3 YWHAZP4 SLC25A40 APPL1 VPS26A MIS12 DCUN1D1 RCBTB2 EIF4EP1 IKZF5
PCNP GOLGA8J IGIP SET RP11-611L7.2 GTF2A1 FNBP1L TGDS UBE2K PP2D1 MIER1 TAS2R14 HECTD2 SPATA2P1 SMARCAD1 CNOT7 GULP1 CEP85L USPL1 SNX16 RP11-835E18.4 MINDY3 SCOC CCDC117 RNFT1
PAIP1P1 QKI ZFYVE16 INTS13 FBXO11 MICU2 NOXRED1 ABCA11P MAP3K2 IFT80 TRIQK PTAR1 HAUS6 TIPRL TRAPPC13 CLK4 CTD-2248H3.1 UBE2E1 YIPF6 SNX14 CRYZP1 RP11-192M23.1 CTAGE7P AC079753.4 NAA30
ZNF441 JMY ZFAND6 TMX3 GOPC RP11-562I5.1 POGLUT1 PJVK IMPG1 ZNF117 ZBTB41 ZNF107 RP11-458F8.1 ZNF852 RP11-255H23.5 ZNF670 TIA1 ZNF878 LARP4 ZBED8 ETNK1 LRRC40 VN1R81P SLC10A5 CDC7
RP11-258C19.4 MTERF3 BNIP3P17 CEPT1 CCDC82 RP11-30L15.4 POLG2 DENR NECAB1 COPS2 RP11-326C3.16 KIAA1586 PHF6 MOB1B GLCCI1 RP11-586E1.1 ZNF443 RP11-517P14.7 UBE2Q2 RBAK RPE RAB5A FPGT MTND5P28 PCMTD2
MFAP3 TSLIG3B THOC1 FBXO3 RP11-242D8.2 GORAB TVP23B CYYR1 FKTN USP1 GMFB PCDHB12 G2E3 FAM8A1 RUFY2 DIMT1 PATE2 RWDD4 ZNF781 RP11-474D14.2 PPP1CB ATAD1 C18orf54 TLCD4-RWDD3 NDFIP1
